Gene list: Zinc homeostasis
Species: Homo sapiens
Database: Harmonizome dataset WikiPathways Pathways 2024
Link: https://www.wikipathways.org/pathways/WP3529.html
Set type: pathway
Association: protein-pathway associations from curated pathways
Measurement: association by literature curation

Genes (36):
- MT1A (metallothionein 1A)
- MT1B (metallothionein 1B)
- MT1E (metallothionein 1E)
- MT1F (metallothionein 1F)
- MT1G (metallothionein 1G)
- MT1H (metallothionein 1H)
- MT1M (metallothionein 1M)
- MT1X (metallothionein 1X)
- MT2A (metallothionein 2A)
- MT3 (metallothionein 3)
- MT4 (metallothionein 4)
- MTF1 (metal regulatory transcription factor 1)
- SLC30A1 (solute carrier family 30 member 1)
- SLC30A10 (solute carrier family 30 member 10)
- SLC30A2 (solute carrier family 30 member 2)
- SLC30A3 (solute carrier family 30 member 3)
- SLC30A4 (solute carrier family 30 member 4)
- SLC30A5 (solute carrier family 30 member 5)
- SLC30A6 (solute carrier family 30 member 6)
- SLC30A7 (solute carrier family 30 member 7)
- SLC30A8 (solute carrier family 30 member 8)
- SLC30A9 (solute carrier family 30 member 9)
- SLC39A1 (solute carrier family 39 member 1)
- SLC39A10 (solute carrier family 39 member 10)
- SLC39A11 (solute carrier family 39 member 11)
- SLC39A12 (solute carrier family 39 member 12)
- SLC39A13 (solute carrier family 39 member 13)
- SLC39A14 (solute carrier family 39 member 14)
- SLC39A2 (solute carrier family 39 member 2)
- SLC39A3 (solute carrier family 39 member 3)
- SLC39A4 (solute carrier family 39 member 4)
- SLC39A5 (solute carrier family 39 member 5)
- SLC39A6 (solute carrier family 39 member 6)
- SLC39A7 (solute carrier family 39 member 7)
- SLC39A8 (solute carrier family 39 member 8)
- SLC39A9 (solute carrier family 39 member 9)
